Organism: Homo sapiens
Source: Harmonizome dataset Klijn et al., Nat. Biotechnol., 2015 Cell Line Gene Expression Profiles
Set type: cell line
Association: gene-cell line associations by differential expression of gene across cell lines
Measurement: gene expression by RNA-seq

High expression (476):
MMD, VWA5A, WDR36, GBP2, GPCPD1, IL6ST, CPD, LTA4H, TIMP1, H19, ZBTB46, MIR3605, PODXL, WFDC3, CSTF1, SYN1, CSNK2A1, EIF2B3, XRN2, TRMT6, FAR2, GRK5, PHC2, LOC100506606, CSE1L,
PRXL2A, CCDC102B, SLC5A3, CRPPA, GSPT2, RESF1, ADD3, SULF2, YTHDF1, ESF1, DNAJC1, LTBP1, PEDS1-UBE2V1, PLIN4, TNFSF4, UBE2V1, EFNA5, WNT4, STAU1, RTN4, B4GALT5, ZNF557, DDX10, ETFRF1, SPRED2,
SERBP1, TBC1D2B, PTPRA, COA7, PLPP1, DPYD, RBMXL1, RNF24, OGFR, RIPOR3, RHBDL3, S100A4, AHR, GFPT2, ABCC1, LRP5, SHLD1, HS2ST1, NUMB, INTS13, KRAS, ATP9A, LOC90784, YARS2, PRELID3B,
SLK, AMER1, IL15RA, IL4R, NKRF, RPGR, WLS, DUSP5, ADSS2, TFPI, ADNP, CASS4, SMAD1, FOXP1, S100A3, SERPINF1, NANP, TMEM185B, SF3A3, IFIT5, PSMF1, APOC1, SLC39A10, NHS, EPC2,
MRGBP, SLC2A12, CTSC, TRAFD1, ARHGAP42, FHL2, HPS3, COL6A1, ZCCHC24, SLC25A12, EID1, MRPS6, RAE1, RBM7, RAB27B, PLAT, GID8, DUSP6, SLC2A13, FLJ42351, DPYSL3, EGR2, SELENOF, BBS10, AURKA,
PPP1CC, LFNG, ARL9, CBX3, TMEM131, CCT8, TPD52L2, THOC2, CA5B, SLC12A8, SH3PXD2B, MFAP4, ACO1, DISC1, PDE8A, EVI5, SLC20A1, FASTKD5, SUGT1, PDE5A, MIR1204, UTP14A, DNTTIP1, ATF1, PCED1B,
GNG4, CCDC181, F2R, H6PD, IPO8, PRMT3, TBL2, PRPF38B, METAP2, NSMCE1, ATR, USP33, DNAAF2, MKKS, CHST15, SLC30A7, ROR1, LRPPRC, VAMP5, ZCCHC3, HPCAL1, SPRY1, MCL1, ITPRID2, FKBP1A,
TAF4, TMEM39B, FAM216A, CENPB, SMIM26, NMI, RWDD2B, GTF2B, FLJ21408, C1orf52, ADD3-AS1, HSPA8, SLX4IP, PRMT6, LOC338667, ZNF503, HPDL, MAGOH, PCMTD2, HIC1, SLC71A1, ZNF644, GNL2, S100A5, IGF2BP3,
CPE, CP, RASSF8, POLR3F, SIPA1L2, PROCR, DNM1L, ADD1, PPIH, CRLS1, CPT2, GABPA, COL7A1, MSX1, FOXK1, NAA20, NR2F1, CACUL1, SCAF11, SLC25A46, SNRPF, PVT1, IGDCC4, BMERB1, RPL5,
EML4, CD44, RPS6KA3, WDR3, CALHM2, TGFBR2, CFP, ACSL4, ZNF207, TNFRSF6B, IQSEC2, PARS2, CDC25B, SSB, ANKH, ATP2B1, TNFAIP8, RPF1, MEIS1, THYN1, UCKL1, CDCP1, FASTKD2, NXT1, RGS2,
TOP1, MIR4461, ATRX, PBDC1, ATP5PF, ST3GAL5, SLMO2-ATP5E, TGFB1, DNALI1, ARHGAP5-AS1, MUC12, CXorf38, SMNDC1, CRNKL1, NUCLEOLIN, RBPJ, SH3GLB1, OSCP1, ATP5PB, APOE, ZNHIT6, TSLIG3B, PPP3CA, NR2F6, PNPT1,
STAMBPL1, DBT, DPM1, ARRB1, TOGARAM2, MEIS2, AK2, STN1, JAG1, ATP5F1EP2, C4A, TMX3, APOL3, POGLUT2, KIF16B, CNIH3, NDUFS5, GNA12, MED21, PSMA5, PUS7, NOTCH1, UTP11, SLC45A3, CMTM3,
ZMYM4, PAPPA, RTF2, GBP1, MEST, FKBP7, C4B, INE2, HTR2B, GALNT4, COL5A3, GLMN, DDX27, NDUFAF5, TCFL5, POC1B-GALNT4, DNAJC2, LCLAT1, LNX1, DNAJC5, DDX20, DNAJA1, NAP1L1, NUDT4, TNFSF10,
OTUB2, RIN2, LOC644762, TSC22D1, SNRPB2, C4B_2, BAZ1B, LRP6, CLVS1, HDAC8, LOC728024, GRPEL1, ZZZ3, SLC9A8, SH2B3, UQCRHL, IFT52, PLTP, RPAP3, MIR555, CDS2, ELAVL1, AFAP1L2, MIER1, SKIL,
HNRNPK, ATRN, MMRN2, SPON2, RTEL1-TNFRSF6B, PSMA7, MPG, KCNN3, SPAG17, NACA4P, BAZ1A, DPH3P1, ITPA, SINHCAF, CDC14A, SLC16A1, ST6GALNAC6, VASH1, LOC642441, MID1IP1, YWHAG, AKAP6, SPATA2, PET117, BLOC1S4,
CCDC88A, STK35, BZW2, COPS2, LARP4, POLE2, LMLN, SFXN3, SLC16A6, ZYG11B, WASL, MAGI1, DPH6-DT, KPNA6, GFM2, ARL4C, CD14, PSMB2, OSGEPL1, LEO1, NOL4L, RBBP9, HOXA3, OLFML2A, UBE2L6,
FBXL13, USP24, COX7B, BCCIP, KIF15, AMIGO1, PTPN1, SNX10, RBMS1, UACA, USP18, FUBP1, PTPRE, PLAAT4, CEBPZ, CRCP, ATAD1, TMSB4X, TNFAIP2, TBL1XR1, ZMYND8, RASA3, TMEM53, AMN1, MRPL30,
MBTPS2, DHX32, MOCS3, COQ5, DNMBP, ITGA10, IRF1, TSNAX-DISC1, WHAMMP3, MAP3K5, SPATS2L, CZIB, HDAC1, ZMYM1, CD58, DNAPTP3, LAMB1, EDARADD, GSTM1, EIF3I, AZIN2, SERPINE1, SSPN, PRPF38A, STK17B,
MRPS22, LINC01140, TMEM67, RPL36AL, USP16, EFCAB7, LGALS8, TMEM158, CASP8, ZNF343, PTGES3, IFIT1, DOCK7, SCCPDH, SPSB1, SLC38A2, LOC730257, MRPS15, EIF3J, MYO10, TRIT1, UNC13A, HSPD1, NPIPA5, DNTTIP2,
TRIB2

Low expression (506):
AGTPBP1, LOC100507002, BICRAL, TRIM17, ITM2B, ZSCAN12P1, GRIN2C, ITGA2B, ZDHHC23, DTNB, LOC100131347, LOC256880, CCDC183-AS1, UBAP1L, SYNE4, CDKL5, SPOCK2, SMAD4, PEX2, SNORD23, CCDC81, ALMS1P1, SPSB2, TRIM39, DRD4,
STX7, SNX32, PPM1E, GTPBP2, INSRR, RASGRP1, PNLDC1, DOP1B, TBC1D22B, NFKBIL1, MIR3934, LTC4S, TRIM39-RPP21, SLC13A4, WNK4, SNORA5A, FRS3, TTC23L, ABCA12, ZBTB32, NOS1AP, DAPK3, PDCL3P4, TMCC1, MIR4453,
LOC100268168, MYADML2, ALOX12, H2AC15, ARMH4, NELFE, AFDN, MIR3610, COX7A1, MIR4690, RING1, GAB2, PLPPR3, CCDC183, MIR4712, CLUL1, SLC10A5, YIPF3, ONECUT2, ID3, BORCS8, TRIM36, NRXN2, ELOVL7, TOM1,
OARD1, GAL3ST4, PSMD6-AS2, CHAF1B, TMEM266, MIR4695, ADCK5, ID2-AS1, ZFPL1, SESN3, GAB1, LOC100128908, PKMYT1, KCNJ13, COL11A2, TSTD1, LINC01431, PNKP, CXADR, PANK4, TNFSF13, C8orf44-SGK3, CD101, INTS6L, DHDDS,
NEK3, LOC100133331, PTPRS, ASAH1, DYRK1B, GRID2IP, LOC100506753, LDHB, SLC17A7, MIR877, APC2, GUSBP4, GMDS-DT, CPTP, TPT1-AS1, SHARPIN, EIF4E3, SKIC2, PROM2, MGC15705, CENPM, SGSM3, ATF6B, FMO4, BTG3,
IL16, TTC28-AS1, LCP1, MTRNR2L1, MEA1, C6orf136, ERVK13-1, HECA, FLJ45513, GCSAM, SNORA72, LOC728975, LOC100131373, LOC100132287, LOC100506282, ITGA9, LOC100507487, MUS81, LOC100506379, MIEF2, LOC100507131, TAGLN, CNPY3, PRDX5, LNX2,
SLC35B3, DNAH3, SYNE2, PEF1, PIP5KL1, SLC25A16, MAK, ATP6V1G1, BORCS8-MEF2B, ALKBH7, LOC730101, CCDC148, PITHD1, AMOT, TAS2R68P, HNRNPA3P1, RPP21, HCG18, MCF2L, NRN1L, MIR4469, FZD1, ELAPOR2, TLE4, B4GALT4,
SNORD103A, NR3C2, GNAT2, COBLL1, HHAT, C6orf47, FSCN2, SLC23A1, EFR3B, GRTP1, OLFM2, MFAP3L, ARHGAP33, HPX, LRRIQ3, SMIM5, SIRPB2, GTF2H4, PILRA, LOC100130746, CLTRN, GARIN1A, PLCXD2, C1orf162, SMPD3,
SAMD13, SIRT6, PITPNB, ERCC6, ACSL1, ZFAND2B, H3-5, ATG16L2, LINC01547, NBPF11, NFATC2IP, WHR1, GLIPR1L1, MOB3B, TRAPPC1, NAPRT, MYLK-AS1, LINC01128, ALDH4A1, NCOA2, KDM1B, BAIAP2L2, UBXN6, SGK3, R3HDM4,
CDK5RAP3, GNRH2, LOC100130705, NEBL, ARFGAP3, CACNB4, PEX26, FAM117A, MAP3K14-AS1, CASTOR3P, AP1B1, CMA1, TRAPPC10, SLC2A8, MSI1, MIR1244-2, H3C4, HEATR5B, RPL23P8, FRMD6-AS1, RETREG1, RMND5B, PRSS12, GPR108, TJAP1,
CPNE5, MALINC1, CBLN3, EMC3-AS1, GCGR, SCML2, NIT1, LOC100289495, MED20, ATOSB, GNAL, TBX6, BRF2, RNF43, PGBD3, FKBPL, LOC100505620, PDE6G, RTKN2, HPS4, CLUHP3, DUSP8, H1-2, STAG3L2, INTS11,
FAM86FP, PEX14, TNFRSF11A, DENND2C, KCNIP2-AS1, LOC81691, YPEL1, GNAO1, PIN4P1, KLF12, DTNBP1, E2F8, MICB, PAQR4, LIMS2, NBPF12, STAG3, DUSP22, CSNK2B, JMJD7, HSP90AA4P, LOC100507053, CPEB2, EXD3, GNG7,
TMEM14A, GRB7, AP5B1, PCSK4, REXO1, BAG6, CIDECP1, HBS1L, ILRUN, UFD1, PTAFR, NAGA, MSLN, OGG1, PHACTR4, SLX1A-SULT1A3, SLC25A4, SAMD11, CCDC62, ATP5IF1, OTUD3, TRIM26, BMP2K, SCUBE3, EPHA10,
TAS2R20, PRIM2, TNFRSF13C, PBLD, THAP7, CEP104, ZFTRAF1, PEX10, SEMA4D, TSPAN12, TPMT, LMCD1, COL9A2, ADAMTS4, ZNF44, FBXL6, LRRC47, CELF6, SLC44A2, YWHAEP1, C22orf39, MIIP, DNAH6, UNK, EAF2,
CNN1, TNNC1, AGBL3, MTCL3, PPP6R2, RDM1, POPDC2, BRD2, VARS1, PUSL1, ESS2, EPCIP-AS1, LOC284009, NEB, ZFR2, MRPL53, TSLIG3C, PPP1R7, ZFHX3, SNRPGP15, ACAD9, EIF3CL, PRRG4, ZDHHC18, PLEKHM2,
DENND1C, SLC5A4, CAPS, SLC4A1, C20orf144, TMEM63B, LOC100288069, TSGA10, STARD5, PTP4A1, PNRC2, PSMG4, SMARCA2, SESN2, ARSA, SFI1, ARHGAP27P1, GPR179, PTPRCAP, RNF224, CLDN20, CHEK2, RADX, VPS26C, SNORD4B,
NCF2, CHKB-DT, TCF19, SLC71A3P, LMF2, FANCE, GAL3ST3, POLR1HASP, ZNF460, PPIL2, CATSPER2P1, KCNN1, APOBR, PPARD, COX17, FAAH, ARTN, MSH4, GPR62, HOOK1, CLK3, VPS52, DGKH, DDB2, H2AC7,
BLVRB, RMDN1, MED12L, PMEL, H2AC11, LOC390937, TRNAU1AP, XKR9, WWP1, INPP5K, RHBDD3, NAGK, SNAI3, SMIM29, C8orf44, THUMPD3-AS1, APBA3, LCA5L, GCC1, FLII, SNORD101, DXO, LOC100652925, SLC39A3, ITPK1,
HCG25, MROH1, PFKFB1, MUSTN1, MINDY3, POLR2J3, CTNS, DMAC2L, STPG3-AS1, CYP2D6, MIR7-1, CATSPERG, SACK1E, SMC5-DT, PRRC2A, WFDC21P, KCNQ1, CLMB, NHLRC3, LOC391322, PICK1, SULT2B1, SPSB3, JOSD1, NFKBIE,
PLEKHJ1, CDH24, FAM86JP, MIR4691, MYO1G, PDK2, VARS2, ARF5, GPN2, LRRC69, SNORA3B, AUTS2, TMEM11, MARVELD3, N4BP3, CKMT2, AARS2, GPM6B, HCN3, TOM1L2, SSU72, DCK, LZTS3, CHAD, FGD4,
LOC100129215, NUDT22, SPAG1, PHF1, TMEM217, RPUSD3

Gene list: PSN1
Human pancreatic adenocarcinoma cell line. (BRENDA Tissue and Enzyme Source Ontology, BTO_0005179)
